CLEC7A
Homo sapiens, miEAA, miRTarBase mature

microRNAs (32):
hsa-miR-1273h-5p, hsa-miR-149-3p, hsa-miR-24-3p, hsa-miR-30b-3p, hsa-miR-30c-1-3p, hsa-miR-30c-2-3p, hsa-miR-3614-5p, hsa-miR-3689a-3p, hsa-miR-3689b-3p, hsa-miR-3689c, hsa-miR-377-5p, hsa-miR-383-3p, hsa-miR-4284, hsa-miR-4537, hsa-miR-4728-5p, hsa-miR-4746-3p, hsa-miR-4768-5p, hsa-miR-4777-3p, hsa-miR-5693, hsa-miR-6086, hsa-miR-6499-3p, hsa-miR-6779-5p, hsa-miR-6780a-5p, hsa-miR-6785-5p, hsa-miR-6788-5p,
hsa-miR-6799-5p, hsa-miR-6809-3p, hsa-miR-6833-3p, hsa-miR-6883-5p, hsa-miR-7106-5p, hsa-miR-7977, hsa-miR-887-5p
